# PMC5728719-elife-28415-fig2-data1.xlsx-11 Front V 15 Leader DE Dn txt-Name

Organism: Homo sapiens
Source: Enrichr library Rummagene signatures
Set type: gene sets mined from supplementary tables of open-access papers
Resource: https://rummagene.com/

Labelled down (242):
COL19A1, TNFRSF8, WDFY4, HGD, SSTR3, SACK1F, MUC16, BCL2L15, SLC7A10, JDP2, WFIKKN2, AGTR2, CORIN, ABHD3, NCF4, DDX4, CNNM1, PDC, MECOM, DSCAM, PPP1R17, PRRX1, FAM20A, FGF5, EMX2,
ACTG2, FHL5, NANOS1, ANTXR1, ROS1, CSF1R, FBLN5, MSC, CA2, CHRNA3, PMEPA1, EDNRA, MYT1, HPGDS, TACSTD2, KCNJ2, CEBPB, GPR156, MOV10L1, RHOH, ABCA13, LAD1, EBF3, CBFA2T3, KCNH2,
PTPRB, FGF20, PLEKHG5, MAPKAPK2, STEAP3, OTX2, FOXO1, GAREM2, PJVK, WDR17, SOCS2, BHLHE40, TPM1, C1QTNF6, DES, MYF5, LMNA, MAB21L2, GABRA4, HEG1, FSTL3, CNMD, CDH12, LUZP2, CPED1,
OR11A1, NEXN, UNC5A, TRIM55, RFLNB, PRRX2, SAMSN1, ADAMTS13, TMEM45A, ZNF385B, CHGA, KRT4, SSPN, IL17RE, MAT1A, AQP3, ZNF536, SLC30A10, TAGLN3, PCSK4, LRTM1, ACSL5, GABRG3, AMIGO3, BARX1,
NGFR, DBX2, SATB2, LHX6, SLC46A3, ITGB5, TLX2, NYAP2, RERG, PLCB2, TNFSF11, KCNK9, PGLYRP2, RAP2B, GAL, KIF6, NRN1, SELENOP, FAS, NKX2-8, NOL4, MYOCD, LMOD1, SHOX2, GRP,
TMEM59L, DLX6, FGF4, BATF, OPN3, TBX19, GRIN2B, HRG, IL2RG, LCAT, CHRDL1, RGS3, CXCL12, OLFML2B, CSRP3, CYTH4, SDC4, FILIP1L, SRRM3, COL12A1, SERPINC1, PKP2, MAB21L1, TSPAN1, FAM3D,
ERC2, PRELP, ADRA1B, PTPN22, TAT, IGFBP7, DLX1, TWIST1, CBX7, SERPINA10, CBX4, NTN1, CLDN19, BLK, FOXL2, ALCAM, ATP12A, MASP1, GGT7, CALD1, SHH, MYL1, SLC12A5, CHAC1, FIBIN,
AIF1L, PALMD, VCAM1, SPRY4, PCP4, IL15, GABRE, NME1, STOM, MME, ZAP70, ADAMTS10, FLI1, RUNX1T1, SRMS, WFDC1, GSC, GPR88, SLC6A7, PRICKLE1, SLA2, NEUROD1, NRG2, RGS8, RAMP2,
FSCN2, EPN3, RUNX1, TCF21, ROBO3, SYT4, PLCXD1, CARD9, IYD, KRT5, CLMP, LPAR1, RHOC, SNAI1, MMP9, MYOM2, LRRC52, POU4F3, ADAMTSL3, TRAF3IP3, AREG, ARHGAP40, ASIC4, DOK2, CPEB2,
ACACB, AR, TFPI2, ANKRD22, ELN, MFAP3L, COL25A1, CALHM5, TGM4, PRR16, IQCJ, STEAP4, ATF3, SUSD5, NHLH1, KIF19, PNMT

Study: PMC5728719
